Organism: Bos taurus
Source: Gene Ontology annotations
Aspect: biological process
Evidence codes: IEA electronic annotation

Genes annotated directly (1):
- PNPT1 (polyribonucleotide nucleotidyltransferase 1): involved in, IEA

GO term: nuclear polyadenylation-dependent mRNA catabolic process
The chemical reactions and pathways occurring in the nucleus and resulting in the breakdown of a messenger RNA (mRNA) molecule, initiated by the enzymatic addition of a sequence of adenylyl residues (polyadenylation) at the 3' end the target mRNA.
Identifier: GO:0071042
Parent terms: is a polyadenylation-dependent mRNA catabolic process
